Gene-disease associations from all sources, text mining included, DisGeNET
Organism: Homo sapiens

Dehydrated Hereditary Stomatocytosis, Pseudohyperkalemia, and Perinatal Edema: PIEZO1
Dehydroepiandrosterone Assay: ZKSCAN5
Dejerine-Lichtheim Phenomenon: L1CAM, PLAT
Delayed Emergence from Anesthesia: BTBD1, ZFAND6
Delayed ability to sit: MTOR, TUBB3, NGLY1
Delayed ability to stand: MTOR
Delayed adrenarche: BRD2
Delayed calcaneal ossification: COL2A1
Delayed dark adaptation: RDH5
Delayed delivery: BDNF
Delayed developmental milestones: TSEN15
Delayed female puberty: KRAS
Delayed femoral head ossification: DYM
Delayed ischaemic neurological deficit: GCLC, IL4, UGCG, CEBPZ
Delayed onset bleeding: F13A1, F13B
Delayed ossification of pubic rami: GSC
Delayed patellar ossification: KIF22
Delayed peripheral myelination: HACE1, ASXL1
Delayed phalangeal epiphyseal ossification: KIF22
Delayed proximal femoral epiphyseal ossification: RAD51, B3GALT6, RNU4ATAC
Delayed pubic bone ossification: NKX3-2, RUNX2, COL2A1
Delayed separation of umbilical cord: SMARCD2
Delayed social development: BBS1, ITPR1, TUBB3, FOXP2, ZDHHC24
Delayed tarsal ossification: HOXA13, MATN3
Deletion 11p13: BDNF, PAX6, WT1
Delirium co-occurrent with dementia: APOE
Delusion of persecution: GRIN1, LIFR, DAOA, DAOA-AS1
Dementia associated with alcoholism: APOE
Dementia due to Parkinson's disease: NEFL
Demyelinating motor neuropathy: GJC2, SELENOI
Demyelinating sensory neuropathy: POLR2F, SOX10
Demyelination of spinal cord: IFNB1
Denervation of the diaphragm: IGHMBP2
Dengue with warning signs: MIF
Dengue without warning signs: MIF, CCL2, CCL4, CCL4L2, CCL4L1
Dense calcifications in the cerebellar dentate nucleus: PDGFB, PDGFRB, SLC20A2
Dense calvaria: NAGLU, SGSH, HGSNAT
Dense metaphyseal bands: PTCH1, PLEKHM1
Dense posterior cortical cataract: OCRL
Dent Disease 2: OCRL, CLCN5, INPP5B
